Gene list: intestines
Species: Homo sapiens
Database: Harmonizome dataset GeneRIF Biological Term Annotations
Set type: biological term
Association: gene-biological term associations from literature-supported statements describing functions of genes
Measurement: association by literature curation

Genes (14):
- ABCG2 (ATP binding cassette subfamily G member 2 (JR blood group))
- AQP3 (aquaporin 3 (Gill blood group))
- CD80 (CD80 molecule)
- CSPG4 (chondroitin sulfate proteoglycan 4)
- CTRC (chymotrypsin C)
- HBEGF (heparin binding EGF like growth factor)
- HIF1A (hypoxia inducible factor 1 subunit alpha)
- IL15 (interleukin 15)
- LHCGR (luteinizing hormone/choriogonadotropin receptor)
- NOD2 (nucleotide binding oligomerization domain containing 2)
- NR1H4 (nuclear receptor subfamily 1 group H member 4)
- TLR4 (toll like receptor 4)
- UGT1A1 (UDP glucuronosyltransferase family 1 member A1)
- UGT2A3 (UDP glucuronosyltransferase family 2 member A3)
